Organism: Gallus gallus
Source: Gene Ontology annotations
Aspect: molecular function
Evidence codes: IEA electronic annotation

Genes annotated directly (3):
- A0A8V0Y8Z7: enables, IEA
- ITPKA (inositol-trisphosphate 3-kinase A): enables, IEA
- ITPKC (inositol-trisphosphate 3-kinase C): enables, IEA

GO term: inositol-1,4,5-trisphosphate 3-kinase activity
Catalysis of the reaction: 1D-myo-inositol 1,4,5-trisphosphate + ATP = 1D-myo-inositol 1,3,4,5-tetrakisphosphate + ADP + H+.
Identifier: GO:0008440
Parent terms: is a inositol trisphosphate kinase activity
